Organism: Homo sapiens
Source: Human Reference Atlas ASCT+B tables
Organ: allen brain
References: Siletti, Kimberly et al. 2022. "Transcriptomic diversity of cell types across the adult human brain." bioRxiv. https://doi.org/10.1101/2022.10.12.511898; https://doi.org/10.1101/2022.10.12.511898

Gene markers (2):
NOS1, NPY

Cell type: Splat_235, allen brain
Located in: brain
